# necrotic

Organism: Homo sapiens
Source: Harmonizome dataset GeneRIF Biological Term Annotations
Set type: biological term
Association: gene-biological term associations from literature-supported statements describing functions of genes
Measurement: association by literature curation

Genes (77):
- STAB2 (stabilin 2)
- CXCL8 (C-X-C motif chemokine ligand 8)
- ANXA1 (annexin A1)
- ALB (albumin)
- C4BPB (complement component 4 binding protein beta)
- TNFSF11 (TNF superfamily member 11)
- MERTK (MER proto-oncogene, tyrosine kinase)
- MLKL (mixed lineage kinase domain like pseudokinase)
- SFTPD (surfactant protein D)
- TFAM (transcription factor A, mitochondrial)
- PTGS2 (prostaglandin-endoperoxide synthase 2)
- ADIPOQ (adiponectin, C1Q and collagen domain containing)
- PLIN2 (perilipin 2)
- CPS1 (carbamoyl-phosphate synthase 1)
- C9 (complement C9)
- PLG (plasminogen)
- PTPA (protein phosphatase 2 phosphatase activator)
- TXN (thioredoxin)
- IL6 (interleukin 6)
- CFH (complement factor H)
- MTOR (mechanistic target of rapamycin kinase)
- CD80 (CD80 molecule)
- GRIN1 (glutamate ionotropic receptor NMDA type subunit 1)
- C7 (complement C7)
- MIF (macrophage migration inhibitory factor)
- TNF (tumor necrosis factor)
- BACE2 (beta-secretase 2)
- CD46 (CD46 molecule)
- MMP9 (matrix metallopeptidase 9)
- CASP3 (caspase 3)
- HRG (histidine rich glycoprotein)
- RIPK3 (receptor interacting serine/threonine kinase 3)
- MRPL36 (mitochondrial ribosomal protein L36)
- MAPK9 (mitogen-activated protein kinase 9)
- HSP90AA1 (heat shock protein 90 alpha family class A member 1)
- FKRP (fukutin related protein)
- HMGB1 (high mobility group box 1)
- SPTA1 (spectrin alpha, erythrocytic 1)
- BCL2 (BCL2 apoptosis regulator)
- CFHR4 (complement factor H related 4)
- IL4 (interleukin 4)
- CHMP5 (charged multivesicular body protein 5)
- HEBP2 (heme binding protein 2)
- GJB3 (gap junction protein beta 3)
- HABP2 (hyaluronan binding protein 2)
- CFL1 (cofilin 1)
- CFP (complement factor properdin)
- CAPN1 (calpain 1)
- FPR1 (formyl peptide receptor 1)
- C5 (complement C5)
- CTSD (cathepsin D)
- C8B (complement C8 beta chain)
- CTSL (cathepsin L)
- AQP8 (aquaporin 8)
- C6 (complement C6)
- ICAM1 (intercellular adhesion molecule 1)
- MIR218-1 (microRNA 218-1)
- TLR2 (toll like receptor 2)
- IFNG (interferon gamma)
- PAPPA (pappalysin 1)
- CTSB (cathepsin B)
- CD40 (CD40 molecule)
- FCGR1A (Fc gamma receptor Ia)
- IKBKG (inhibitor of nuclear factor kappa B kinase regulatory subunit gamma)
- DDIT3 (DNA damage inducible transcript 3)
- RIPK1 (receptor interacting serine/threonine kinase 1)
- MAPK8 (mitogen-activated protein kinase 8)
- CRP (C-reactive protein)
- NLRP3 (NLR family pyrin domain containing 3)
- EPAS1 (endothelial PAS domain protein 1)
- TLR3 (toll like receptor 3)
- NOD2 (nucleotide binding oligomerization domain containing 2)
- BACE1 (beta-secretase 1)
- IRGM (immunity related GTPase M)
- RUNX2 (RUNX family transcription factor 2)
- CD86 (CD86 molecule)
- FMOD (fibromodulin)
